# cell wall beta-glucan metabolic process

Organism: Candidozyma auris
Source: Gene Ontology annotations
Aspect: biological process
Evidence codes: IMP mutant phenotype

The chemical reactions and pathways involving beta-glucans, compounds composed of glucose residues linked by beta-D-glucosidic bonds, found in the walls of cells.

Genes annotated directly (2):
- KRE6: acts upstream of or within, IMP PMID:40628778
- KRE6b: acts upstream of or within, IMP PMID:40628778

Further genes annotated to more specific terms (4):
B9J08_000384, FKS1, PGA4, XOG1

Identifier: GO:0034406
Synonyms: cell wall beta-glucan metabolism
Parent terms: is a cell wall polysaccharide metabolic process; is a beta-glucan metabolic process
Child terms with annotated genes: cell wall (1->3)-beta-D-glucan metabolic process (3); cell wall beta-glucan biosynthetic process (3); fungal-type cell wall beta-glucan metabolic process (4)
